Organism: Homo sapiens
Source: Harmonizome dataset GO Biological Process Annotations 2023
Set type: biological process
Association: gene-biological process associations from curated gene annotations
Measurement: association by literature curation

Genes (8):
- PPT1 (palmitoyl-protein thioesterase 1)
- ABHD10 (abhydrolase domain containing 10, depalmitoylase)
- LYPLA1 (lysophospholipase 1)
- LYPLA2 (lysophospholipase 2)
- ABHD17A (abhydrolase domain containing 17A, depalmitoylase)
- ABHD17C (abhydrolase domain containing 17C, depalmitoylase)
- LYPLAL1 (lysophospholipase like 1)
- ABHD17B (abhydrolase domain containing 17B, depalmitoylase)

Gene set: protein depalmitoylation
The removal of palymitoyl groups from a lipoprotein. (Gene Ontology, GO_0002084)
Link: http://amigo.geneontology.org/amigo/term/GO_0002084
